lens fiber cell differentiation
Canis lupus familiaris, Gene Ontology annotations

The process in which a relatively unspecialized cell acquires specialized features of a lens fiber cell, any of the elongated, tightly packed cells that make up the bulk of the mature lens in the camera-type eye. The cytoplasm of a lens fiber cell is devoid of most intracellular organelles including the cell nucleus, and contains primarily crystallins, a group of water-soluble proteins expressed in vary large quantities.

Identifier: GO:0070306
Synonyms: lens fibre cell differentiation
Parent terms: is a epithelial cell differentiation; part of lens development in camera-type eye
Child terms with annotated genes: lens fiber cell development (5)
Aspect: biological process
Evidence codes: IBA biological aspect of ancestor; IEA electronic annotation; ISS sequence or structural similarity

Genes annotated directly (6):
- A0A8I3N3D5: involved in, IBA
- HSF4 (heat shock transcription factor 4): involved in, ISS
- MAF (MAF bZIP transcription factor): involved in, IEA
- NF2 (NF2, moesin-ezrin-radixin like (MERLIN) tumor suppressor): involved in, IEA
- SIX3 (SIX homeobox 3): involved in, IEA
- TDRD7 (tudor domain containing 7): involved in, IBA; IEA; ISS

Further genes annotated to more specific terms (5):
ATF4, BFSP1, EPHA2, PROX1, TMOD1
